# PMC7772531-mmc1.xlsx-DOWN ACBRI371 CPT-Cell Adhesion Molecules CAMs

Organism: Homo sapiens
Source: Enrichr library Rummagene signatures
Set type: gene sets mined from supplementary tables of open-access papers
Resource: https://rummagene.com/

Labelled down (20):
- ICAM1 (intercellular adhesion molecule 1)
- ITGAL (integrin subunit alpha L)
- CLDN4 (claudin 4)
- NFASC (neurofascin)
- LRRC4B (leucine rich repeat containing 4B)
- PTPRM (protein tyrosine phosphatase receptor type M)
- ITGB2 (integrin subunit beta 2)
- NRXN1 (neurexin 1)
- ITGA8 (integrin subunit alpha 8)
- VCAM1 (vascular cell adhesion molecule 1)
- CDH5 (cadherin 5)
- CADM3 (cell adhesion molecule 3)
- PECAM1 (platelet and endothelial cell adhesion molecule 1)
- NEGR1 (neuronal growth regulator 1)
- PTPRC (protein tyrosine phosphatase receptor type C)
- CD4 (CD4 molecule)
- CDH1 (cadherin 1)
- NRXN2 (neurexin 2)
- VTCN1 (V-set domain containing T cell activation inhibitor 1)
- NCAM1 (neural cell adhesion molecule 1)

Study: PMC7772531
